Organism: Caenorhabditis elegans
Source: Gene Ontology annotations
Aspect: biological process
Evidence codes: IBA biological aspect of ancestor; IDA direct assay; IEA electronic annotation; IMP mutant phenotype; TAS traceable author statement

Genes annotated directly (10):
- unc-13 (Phorbol ester/diacylglycerol-binding protein unc-13;Protein kinase C): involved in, IMP PMID:10526333; IMP PMID:23791175
- unc-31 (Calcium-dependent secretion activator): involved in, IEA
- snpn-1 (SNAPIN protein homolog): involved in, IBA
- dhhc-14 (Palmitoyltransferase): involved in, IBA
- pkc-1 (Protein kinase C;Protein kinase C-like 1B): involved in, IMP PMID:17128266
- cpx-1 (Putative complexin-1): involved in, IBA
- snb-1 (Synaptobrevin-1): involved in, IDA PMID:9412487; IEA
- snt-1 (C2 domain-containing protein;Synaptotagmin-1): involved in, TAS PMID:11245684
- mfsd-6 (Major facilitator superfamily associated domain-containing protein): acts upstream of or within positive effect, IMP PMID:26079877
- cla-1 (Protein clarinet): involved in, IMP PMID:29160205

Further genes annotated to more specific terms (16):
aex-4, DH11.5, rab-10, rab-5, rbf-1, ric-4, snap-29, snt-2, snt-3, snt-4, snt-5, snt-6, T27E4.1, unc-10, unc-18, uncp-18

GO term: synaptic vesicle exocytosis
Fusion of intracellular membrane-bounded vesicles with the pre-synaptic membrane of the neuronal cell resulting in release of neurotransmitter into the synaptic cleft.
Identifier: GO:0016079
Parent terms: is a regulated exocytosis; is a establishment of localization in cell; is a vesicle-mediated transport in synapse; is a signal release from synapse; part of neurotransmitter secretion; part of synaptic vesicle cycle
Child terms with annotated genes: synaptic vesicle priming (5); synaptic vesicle fusion to presynaptic active zone membrane (3); calcium ion-regulated exocytosis of neurotransmitter (5); calcium-dependent activation of synaptic vesicle fusion (10)
